HCC193
Homo sapiens, Harmonizome dataset Klijn et al., Nat. Biotechnol., 2015 Cell Line Gene Expression Profiles

Set type: cell line
Association: gene-cell line associations by differential expression of gene across cell lines
Measurement: gene expression by RNA-seq

High expression (625):
BBS7, GLIPR1, RCN1, LOC100506870, IKBKG, CYLD, OXSR1, CENPK, PGM2, WDR1, SLC37A2, MIGA1, PLS3, MRNIP, LDHA, COPB1, CLDND1, KRR1, PNPLA8, SHCBP1, OAZ1, CTBS, RP2, PICALM, OPTN,
TMEM14B, FZR1, AOX1, EXT2, COMMD8, SLAIN2, GTF2H1, ULBP2, REXO2, CNEP1R1, E2F7, PLIN3, NCAPG, PLEKHA3, NCEH1, NCLN, ACSL4, ZNF23, VAC14, ZC3H12C, CENPE, GNPDA2, SYTL4, LRRIQ3, AKR1B1,
DEPDC1, TRIP10, SERINC1, SOD2, UBA6, SYNJ2, CYP20A1, TRIM34, YY2, NMT2, UEVLD, ATG5, PANX1, SBDS, SCARNA22, PLEKHB2, POGLUT3, PLOD2, ANKRD13C, VAC14-AS1, MT1E, SMIM30, TMEM165, LOC100507460, SCOC,
CCDC82, ATL3, RSPH3, NR1D2, CENPI, LCORL, CLIC4, PIGK, BIRC2, ARF4, TMED7, YIPF5, RAPH1, ANKLE2, GCNT2, TRIM6-TRIM34, NMNAT1, CCDC126, ATP2B1, SYTL3, FAR1, KRABD4, SCML1, STYXL1, UBXN6,
MEAK7, LINC00630, SNX19, TNIP1, CEP43, GBE1, DAPK3, PGM3, KIF18A, UBE2F, ZNF702P, PALLD, ZXDB, CTSW, GNG12, UGCG, IFRD1, SGMS1, NEK1, SH3GL1, PSMA1, ANLN, RLIG1, HFE, CENPN,
EXOC1, SERPINE1, IL20RB, HAUS3, ACTR3, FTSJ1, HMGN2P46, SNTB2, ZNF77, VPS26A, CCDC15, TCAIM, WFDC3, TBC1D5, SGMS2, WDR44, TMED7-TICAM2, CMTR2, EEA1, LOC389831, FBXL5, PPIF, VPS35, TCEAL8, CCDC90B,
CAPS2, NR3C2, COXFA4L3, TCEAL9, ZW10, SLC7A11, ELOA, AP3D1, STC2, TFPI, TSG101, DPY19L1, GSDME, RASA1, BIRC3, RRM1, LYSMD3, SLC7A11-AS1, C7orf25, PTS, SQSTM1, UBE2H, PLCB4, SEC22B, HMMR,
BTG3, FAM114A1, TMEM263, TTLL7, NABP1, NOTCH2, NKX3-1, HDAC9, PAQR3, TRAF1, DNAJC24, C11orf58, POLK, TRIM68, BTBD10, STARD3NL, SNORA18, DNAJB14, SSR3, SBDSP1, FBXL2, RAB28, UBE2A, MT2A, IFTAP,
MCTS1, SRP72, FBXO32, PAICS, ADAMTS6, TMEM14C, PAFAH1B2, ZC3H12A, IL6ST, SLC35A5, G3BP2, SETD7, CD151, P4HA1, BTN2A1, CUL5, AKIP1, RABGEF1, SLC41A2, SDC4, PINK1, MTCH1, PARP2, FCHSD1, C1GALT1,
ABLIM3, SGTA, VPS50, VAMP3, LACTB, TBC1D23, AKAP3, PMAIP1, GOLT1B, CLDN12, CMC2, NAMPT, FBXO36, CDC50A, CEP57L1, DUSP3, CD274, SNAPC1, PLK4, TBC1D9, GANAB, MAEA, GPX3, DNAH11, CLGN,
ADGRG4, SLC30A9, YJU2, CORO1C, SAMD8, LACC1, DTX2, FBXO8, STXBP5-AS1, TMEM192, EPG5, TAB2, MTMR2, DNAJB4, POT1, UMAD1, MRPL54, SNORA40, SAMD9L, UBE3C, SEC24B, MAGT1, RAB5A, ASNSD1, CAPZA2,
LOC100128130, SAMTOR, FAM3C, RNF11, HPSE, TFE3, CENPQ, CCNA2, AKTIP, NEXN, MRFAP1, LMNB2, GULP1, FTH1, IER3, PXK, USB1, OSTM1, CD164, DYNLT3, CPOX, TNKS2-DT, SAMHD1, FAM47E-STBD1, CCNC,
TALDO1, CLIC2, NCAPG2, ARCN1, TRIO, STBD1, RABGGTB, ANXA7, HSP90AB2P, CD59, TMEM161B, KLHL7, PIK3C2A, RBM7, LOC100294341, IPO7, LOC100506746, LAMTOR3, RNF10, USO1, NAV3, CDC42, SGO2, SEC61G, ARL17A,
MFSD1, SPAG16, CKAP2L, IKBIP, GPR176, CIP2A, CARD6, TMF1, SYNE1, ANKIB1, PRCP, SLC39A13, TRIM23, MYDGF, MGST1, TMEM248, NETO2, ZFP91, BEND7, VKORC1L1, INSIG2, BAG2, NBR1, SNX13, GINM1,
SGCB, CSTF3, ELP4, TUBA4A, THOP1, MAP1LC3B, TPI1, ZPR1, NEIL3, POLA2, PGK1, DSE, STX12, DDX60L, KCTD14, CCN1, AASS, RAB21, UBE2E2, C1GALT1C1, RAB6A, OCIAD1, SNX3, STEEP1, LOC729603,
XIAP, ANXA5, TBC1D19, WDR19, WASHC4, GTF2F2, RWDD2A, LOC400590, CISD1, RBPJ, USP40, ZZZ3, SNX14, TMEM126B, REEP3, TRIM6, FNIP1, TOX4, ERAP1, TTK, LOC100130746, HACE1, ZNF732, CLIP1, ZDHHC13,
CREB5, LMAN2L, FEM1C, TMEM138, TANK, DIAPH3, CLMP, PLA2G15, TICAM1, KCNJ5-AS1, CREB3L1, DOCK10, DPH6-DT, KIFBP, PARP12, SKP1, GPX8, FRYL, MIR4657, COQ10B, PTPRG-AS1, GLA, SMS, PP2D1, CMTM6,
SRP19, ELOVL6, NSD2, DPP9, CEP250, C5orf15, AHI1, DEK, CBR3-AS1, L3HYPDH, TRDMT1, EPHB2, CIDECP1, ARL8B, ATG7, TRNAU1AP, MICAL2, LINC03124, NIPA2, PPP2CA, HERC4, GOLGA4, NAP1L4, BBX, TMEM164,
IFT25, BET1, TPCN1, BMAL2, FAM111A, STX18, LYRM2, TK2, SACM1L, ARL13B, TTL, NEXN-AS1, MARCHF3, CNN1, DENR, BBS10, DCTN2, STT3A, PURB, CCDC80, AFF4, AHR, TXNRD1, CALU, KPNA1,
MED10, PNPLA2, PORCN, ORC3, LUZP6, TMEM45A, MTPN, PSMC3, HSPA8, LPCAT2, LOC100506325, PWP1, CRYBG3, RRAGC, ZCWPW2, DNAJC10, CSGALNACT2, HSP90B3P, ZBED11, MSH3, ARL1, MAP2K2, FYCO1, CCNH, USP46,
TMX3, UBE2D3, GLS, UBE2B, BMP2K, LEPROT, YWHAG, ARL6IP5, COMMD10, CUL4B, NGLY1, EIF5A2, PDCL3P4, MAP3K2, PRIM2, PSMC2, BRCA1, MOCS2, DHDDS, METTL27, MCUB, NME7, LOC407835, PRC1-AS1, SNX24,
GNA11, ANO10, SP100, NUP98, MET, HSPA13, ANAPC4, PLGRKT, DCPH1, LOC100507053, SYPL1, HYLS1, AGPAT4, BCAP29, CACTIN-AS1, IQGAP1, RAB42, PI4K2B, AZI2, DYNC1LI2, CLIP4, PARVA, STAM2, RINT1, KIAA1191,
MAPK8, IFT46, QSER1, CMPK1, DERA, LRRC40, AMZ1, PGM1, GADD45A, USP47, DBNL, MIR637, DENND5A, RASA4CP, SNORA3B, CREBL2, LMAN1, CDK1, PHEX, CHM, WASHC3, LOC646021, DPP9-AS1, VEGFA, NECAP2,
SPACDR, MMGT1, TAS2R14, ALG9, CCDC93, NEDD4L, PRR11, TANGO6, EFHC1, ERCC6L, KPNA6, CCNB1, FOCAD, ARL6, RALA, BOD1L1, CFAP20DC, ENO1, RAC1, AXDND1, IRAK2, LRPAP1, SKA1, ADAT1, HYI,
CENPU, HIKESHI, TCP11L1, PSMD2, LOC100130331, TAP2, UBE4A, CFDP1, RAD51AP1, ZMPSTE24, SPCS3, C11orf68, MOK, PHLPP2, MAFF, METTL14, URGCP, NFKBIZ, GPRASP2, UBE2D1, ARL4A, FGFRL1, STYK1, NEDD1, TASOR

Low expression (861):
MTCP1, CMC4, CNOT3, CRLF1, LOC100129534, THOC6, C9orf43, LGALS4, RABL2B, HYPK, LOC729162, ZNF687, RPRD2, VPS72, PRCC, MYADML2, MTX1, PELP1, SETDB1, CACNA1I, WDR18, KCNH3, NT5C, RYR1, ONECUT2,
BMP8B, ZNF16, SARS2, PPM1N, PLCB2, STAR, RBFOX3, PAQR6, GPR179, FIZ1, NUP214, FLAD1, ZNF768, H2BC13, RFXANK, NOMO3, ATP6V1B1, BRSK2, NDUFA7, KCTD15, ZBED4, TECR, HCFC1R1, SF3B4, KRTCAP2,
ZDHHC11, SMARCD1, STK32C, CYB5D1, SDHAF1, ZDHHC11B, TOR2A, COX6B1, TST, RBAKDN, SLC60A1, SUGP1, NDUFS2, SLC8A2, ZBTB32, EMID1, ITGA2B, GATAD2B, ZNF592, ATP2A3, KAZALD1, KRI1, ECH1, COL5A3, CARM1,
ZNF213, CLN6, HSPB6, SHANK3, ISG20L2, VPS28, PATZ1, CHERP, MAP4K1, NUDT7, BRICD5, RCN3, ZC3H3, SYNE3, SEMA4G, PMPCA, RAB11B-AS1, MLST8, PPIE, SRRM2-AS1, GTF3C2, DENND1A, TCF7L1, GRIN3A, DNAH10,
LOC100131691, NDUFB10, STKLD1, NPR1, LMF1, PRUNE1, SLC33A2, STAC2, TMEM143, MORC2, PCBP1-AS1, EHMT1, TRAF7, LSM14A, WDR24, MED26, SSPOP, PRR12, RPL28, ZNF446, SMARCB1, ANP32A-IT1, ZNF672, LOC391322, USF2,
UBQLN4, MIR939, SERF2-C15ORF63, NDUFA13, LAMTOR2, RAD23A, DENND6B, SOCS7, NOTUM, NDUFA3, TMEM183A, TMEM250, MDM4, C19orf44, TOB2, SNU13, PCBP1, MRPS21, GMEB2, UBE2Q1, TOP1MT, TSACC, COQ4, BRD1, RNPS1,
FOXRED2, NT5M, ACP5, TNFAIP8L2-SCNM1, EIF3K, PAQR4, SAMD1, UBAP2L, ZNF574, ZSCAN2, STX17-AS1, SCNM1, NKD2, ARNT, CHTOP, RPS16, TMEM74B, PGF, MAP2K7, ECI1, STX6, VPS37D, ADAMTS13, CLK2, DIPK1B,
MIEF1, SUSD2, NPIPA5, BNIPL, TPGS1, SSBP4, PTP4A3, RTL10, PTRHD1, EPN2, SMIM45, C9orf163, NELFB, SPAG7, PHYKPL, CDHR2, MAZ, C8orf82, DEDD, CASKIN1, CCNP, CARD9, ZNF628, SEC16A, EXOSC4,
PER2, ARRB2, CPSF1, TRPV2, MYBL2, CCER2, ATXN7L2, DGAT1, ARMC7, MARCKSL1, TRIM11, ATP13A1, UBA52, TARS2, MIR600, TRAPPC9, ZNF414, SLC34A3, SRRM2, ACAA2, ELOB, ZNF333, ELOF1, SWSAP1, KAT8,
NAA38, S100A1, ZSCAN5B, PPFIA3, MYH3, LINC01547, YY1AP1, RGS11, CRTC1, NDUFB9, PYGO2, ZNF565, PRR5, CCDC97, ZNF581, ZNF496, CDH26, LINC02878, LINC01431, ZNF444, SMARCD2, N4BP3, PRRT1, ZNF174, FBXO46,
POGZ, FDPS, TXNRD2, EFCAB12, TET3, ZNF517, SMG7, DPM2, SLC25A1, CEBPA, PYCR2, ASPSCR1, MRPL9, POLR2I, ERFE, GPX2, RPS29, H2BC18, PGBD2, ZC3H4, LOC100506469, LOC100291105, RPS19, KNDC1, COQ8B,
NRG4, KIRREL2, URM1, PFKFB1, UBE2R2, MSLN, ADSS1, SNHG17, DDTL, MIR600HG, BTG2, DBP, TLE5, IBA57, RPL12, LINC01144, LINC01521, MZF1, VWA5B2, DDX49, NTHL1, TRMT2A, TMEM240, RABL6, MACROD2,
RPL8, PIAS1, BEND3, NKAIN1, ZNF252P, ETV3, PSMB4, ACTA1, TMEM88, HSPA6, DDT, TMEM266, SURF2, BAHD1, PXYLP1, TIMM50, FAM222A, RBM8A, SLC27A3, DCTN1, GFER, ACP4, GMIP, FAM186B, RPL18,
LOC648771, NUBP2, MEGF11, PTOV1, EIF4ENIF1, H2BC6, TEF, SLC5A6, SURF6, CIAO3, ADAM11, PPP5C, MTA1, MCF2L, ABLIM2, KMT2B, RPS11, ZNF580, IRF2BP1, THBS3, CD79A, ANK1, RASGRP4, GFUS, TMEM81,
LILRB3, FBXW9, DENND4B, ZNF865, ACTMAP, PIK3C2B, CACNA2D2, SGF29, SNRPA, EDC3, HAGHL, HR, RNF157-AS1, CERS4, KCNN1, ZNF8, RNF167, ZFP64, PRR14, FBXW4, PKMYT1, BCKDHA, PYCR1, RPLP1, HSD17B14,
MIR1282, UBL7, ATXN2L, PHF2, THADA, EMILIN2, KMT5C, MYO1G, PRODH, ZNF155, CHD5, FAM53B, TMEM186, SCARNA17, DDX31, GTPBP3, LOC389906, SLC7A5, MRPS2, CYC1, LRRC37A6P, ZSCAN29, LOC100130027, ALKBH6, ENSA,
BEGAIN, OLFM2, BCL9, ISOC2, TRIM13, GTF3C2-AS1, RPUSD2, EBF4, MBD6, ECSIT, FKBP8, TRABD, FASN, WASHC1, DESI2, TMEM183BP, RNF20, PDZD4, SLC25A11, RBM38, TOR3A, SYNGR1, SETD1A, ODF2, ANKRD65,
GON4L, OAZ3, BMP8A, COX10, ETV3L, ADAR, VARS2, BBLN, KREMEN2, GAPDHS, SNORD43, ATG4D, GOLGA6L5P, H2AC20, OPLAH, MIR4721, WNK2, LAMB2P1, LDB1, GAREM2, IMMT, HIC2, MPG, BRD4, USP21,
WNT2B, EXD3, GLI4, DLL3, SNHG7, MIDEAS, NAA60, PDE7A, MRPS14, RPL7A, SPOUT1, TMEM121, TMEM268, TSNARE1, TCF20, MIR4258, SCAND2P, MRPS12, PI4KAP2, LOC100505666, SNRPD2, WDR5, TUFM, TTC13, TSPAN9,
ASIC1, ZNF324B, ZNF526, C8orf33, SREBF1, FGFR4, FGF18, PSMD4, PRSS27, ZNF623, RAPGEFL1, CREBBP, LRRC56, WDR83, USE1, TMEM147, ZNF74, PLEKHG2, DDX1, ENTREP3, FABP5, RALGDS, NYAP1, FLYWCH2, USF1,
FBXO11, MIR555, ZNF250, DVL3, TSSK6, KRTCAP3, CBX4, SERF2, SEPTIN3, PI4KAP1, TONSL, ASH1L-AS1, ZNF79, HDHD5, SPHK2, APH1A, MEX3A, CSK, SET, STX10, TLE6, PUF60, ACBD6, DPM3, UBE2L3,
NPIPB3, ZNF764, ZNF189, COX14, SCARB1, ALDH16A1, SRCAP, MTMR3, ZBTB45, COPE, CYP2D6, UBALD1, BOP1, GGN, SYT2, ARID3A, ACO2, ZCCHC3, GPATCH1, NOP53, HOXA-AS3, TCEA2, PRKD2, C2orf68, KBTBD7,
GALT, FSAF1, ST20, LOC145837, ALKBH2, VPS53, HMG20A, RPS5, B4GALT3, POLR2A, NPIPB5, PROZ, AXIN1, SLC2A4, TSC1, PLCH2, SEPTIN5, ATP9B, LRFN1, CBX8, UBL5, WIZ, SEPT5-GP1BB, ZFAT, SF3A1,
TFAP4, ZNF124, RHBDL1, RHOT2, THEM6, MT-TK, RAPGEF3, SNORA71E, RABGAP1, LOC440300, SLC25A44, NAXE, HNRNPUL1, PARD6G, LOC100507373, CEBPG, RMND5A, LOC730183, AJM1, MRPL55, HNRNPA0, SNAP47, CTU1, PPP2R1A, NRN1L,
RFX1, DCXR, RAB40C, ZNF784, FARSA, PMF1, TOMM20, FAM43A, LENG9, HACL2, RPS10-NUDT3, PPP6R1, PHPT1, TRIM65, YLPM1, GPAA1, MZT2A, SOX12, GCFC2, PCSK6, SCAMP5, KASH5, C1orf56, LRP5L, ZNF543,
CDPF1, MELTF-AS1, DGCR2, PRPF3, CARMIL3, TLE2, PRKACA, SYMPK, TOP3B, TIMM44, SLC27A5, GLTPD2, CIZ1, ZFP41, ACSBG1, TRMT10B, ZNF707, HADHA, LOC100134368, DCST1, DEXI, C19orf73, MAST3, UQCC4, ABCD4,
SHB, CIC, ZNG1F, QTRT1, PKN3, UQCR10, NPIPA3, SPRED3, C1orf54, EIF4A3, OCEL1, SNRPD3, MIR423, BCL2L15, POLR3K, NEK7, SLC7A5P1, MCRS1, DNLZ, WDR83OS, SLC1A5, CCT7, MRRF, CELSR2, DCST2,
SPAG8, SNORD76, DRC8, CHAMP1, DAP3, TPRN, COG2, DNAJC17, RPL30, COX5A, RRP7BP, OTX1, C1orf53, GLI1, SMARCA4, RTN4R, ATP5MC1, DLL4, RCC2, SPATS2, FLJ21408, TRAPPC6A, PSMD8, ZNF317, SSC5D,
SHARPIN, RAB40B, CHKB, TRIR, RUSC1-AS1, SNORA57, RPP25, DUSP12, ALDOC, TRIM32, MFHAS1, MYBPC2, CHKB-CPT1B, ENTR1, NME4, ZMYND19, EHMT2, COL18A1, PPRC1, TREX2, NIT1, ZNF507, ENDOG, USP7, LUC7L,
ADGRL1, MSTO2P, PRRC2B, LEO1, ZNF263, LOC642423, LOC100506472, DCAF8, CLPTM1, ITPA, CUX1, CHD7, ELL, PRPF38B, RPL38, TAB1, UNK, IER2, SUPT5H, ADCK1, RRP7A, STPG3-AS1, CELF3, SLC45A4, FBXL12,
MT-TF, C19orf53, PPIL2, NR2C2AP, PSD, NOSIP, TTYH2, PCDHB14, HAX1, KLHL25, HSPBP1, BCR, GPI, RAB11B, RAB3D, ULK3, SNRNP25, CAD, ZNF34, ZNF696, PRAF2, CAMKMT, TMEM161A, CACFD1, NUDT16L1,
MAU2, WDR25, ZNF169, CHEK2, C22orf39, FANCC, PXMP4, WFIKKN1, GPC2, PTPRU, SLC30A3, PMS2P5, USP39, SRPK3, NDUFA8, DMAC2, RHOB, TTC16, CHCHD5, MARK4, ANP32A, CACNA1H, SCD, BRD3, INTS14,
DRC3, MORN1, ANKRD13B, IER5L, MIR1281, MYPOP, ADM2, SUFU, NUP50, GGA1, RNF157, SSBP3, WBP1, RPL18A, BAZ2A, LOC100507670, COLEC11, PCOLCE-AS1, PMF1-BGLAP, PELI2, TIMM29, ZBTB34, GOLGA2P7, ANKRD54, HNRNPL,
TAF4, SAPCD2, INAFM1, ST20-AS1, FBRSL1, HTRA2, TEX22, CUL4A, BCDIN3D-AS1, MTG1, GDF1, MYSM1, LINC01126, EFNA2, SERPINF1, ZBTB39, BCAS3, ILF3, ALG12, SCO2, CHD1L, COX6A1, PPIEL, MRPL38, IFT140,
NFATC1, ZNF692, RPL35, SOX15, TRIM9, NPIPB11, TTLL12, ZFTRAF1, SNX27, S1PR2, ATAD2B
